GO term: positive regulation of chromosome organization
Species: Gallus gallus
Database: Gene Ontology annotations
Description: Any process that activates or increases the frequency, rate or extent of chromosome organization.
Identifier: GO:2001252
Synonyms: positive regulation of chromosome organisation
Parent terms: is a positive regulation of organelle organization; is a regulation of chromosome organization
Regulates: positively regulates chromosome organization
Child terms with annotated genes: positive regulation of telomere maintenance (22); positive regulation of sister chromatid cohesion (7); positive regulation of mitotic sister chromatid segregation (3); positive regulation of chromatin organization (2); positive regulation of chromosome condensation (5)
Aspect: biological process
Evidence codes: IEA electronic annotation

Genes annotated directly (1):
- LIG4 (DNA ligase 4): involved in, IEA

Further genes annotated to more specific terms (39):
ACTL6A, ACTR8, ATM, ATRX, BUB1, CDK2, DDX11, DHX36, FEN1, GNL3, INO80, INO80C, INO80D, MAD2L1BP, MRE11, NABP2, NBN, NCAPD2, NCAPG, NCAPH, NFRKB, NSMCE2, NUMA1, PARN, POT1,
PTGES3, RAD21, RAD50, RTEL1, SKA3, SLF1, SLX4, SMC2, SMC4, SMC5, TNKS, TNKS2, TPR, YY2
